Transcription factor: FHL1 (Fhl1p)
Species: Saccharomyces cerevisiae
Database: UniBind robust binding sites
Method: ChIP-seq peaks with a well-placed motif match, within 500 bases of a transcription start site

Genes with a site, most supported first (100):
RPL41B, SRF1, RPP1B, RPS13, RPS17B, ADA2, RPS18A, RPL34A, RPL22B, MIL1, RPL28, RPS25A, RPS27B, ECM12, YJL135W, RPS21B, RPL22A, REH1, RPS19B, SNR19, RPS30B, FYV12, SER1, RPL33B, IRC13,
SNR17A, RPL7B, YPL199C, TRN1, RPS11B, YNCB0016W, YNCB0015W, PMP1, YCR024C-B, RPS14A, SNR189, RPL35A, RPL41A, RPL16A, SNR53, YNCE0004C, IMT4, YNCE0009C, YNCG0002C, RPL30, YNCG0023C, RPL26B, YNCG0029C, YNCG0028W, YGR117C,
RPS23A, PTI1, YGR164W, MRPS35, YNCG0038C, YNCG0041W, RPS20, RPL39, RPS22A, SNR37, RPC17, YNCJ0018W, RAD7, SUF23, RPS5, RPL17A, RPL15A, RPS0B, IFH1, YLR264C-A, RPL38, YLR364C-A, YLR366W, RPS1A, RPL6B,
RPL6A, SEC59, YMR013C-A, SNR77, SNR78, ASC1, RPL13B, RPS16A, YMR158C-A, EMT4, YMR193C-A, RPL36A, RPS10B, YMR242W-A, RPS3, RPS7B, RPS7A, RPS12, RPL33A, SNR17B, RPS6A, PUF2, RPL43A, NAT3, RPS23B
